Organism: Mus musculus
Source: miEAA, GO Annotations indirect mature

microRNAs (5):
mmu-miR-692, mmu-miR-3067-5p, mmu-miR-582-3p, mmu-miR-3470b, mmu-miR-26a-5p

microRNA set: positive regulation of interleukin-4-mediated signaling pathway (GO:1902216)
